Organism: Homo sapiens
Source: DGIdb

Targets (5):
- CDK7 (cyclin dependent kinase 7): inhibitor; GuideToPharmacology
- CDK9 (cyclin dependent kinase 9): inhibitor; GuideToPharmacology
- CDK8 (cyclin dependent kinase 8): inhibitor; GuideToPharmacology
- CDK12 (cyclin dependent kinase 12): inhibitor; GuideToPharmacology
- CDK13 (cyclin dependent kinase 13): inhibitor; GuideToPharmacology

Compound: CDK12 INHIBITOR 2
